# TG(14:1(9Z)/18:3(6Z,9Z,12Z)/20:5(5Z,8Z,11Z,14Z,17Z))

Organism: Homo sapiens
Source: Harmonizome dataset HMDB Metabolites of Enzymes
Set type: metabolite
Association: protein-metabolite associations by manual literature curation
Measurement: association by literature curation

Genes (34):
- APOA1 (apolipoprotein A1)
- APOA4 (apolipoprotein A4)
- APOA5 (apolipoprotein A5)
- APOB (apolipoprotein B)
- APOC3 (apolipoprotein C3)
- APOE (apolipoprotein E)
- CD36 (CD36 molecule (CD36 blood group))
- CEL (carboxyl ester lipase)
- CES1 (carboxylesterase 1)
- CETP (cholesteryl ester transfer protein)
- CPT1A (carnitine palmitoyltransferase 1A)
- CPT1B (carnitine palmitoyltransferase 1B)
- CPT2 (carnitine palmitoyltransferase 2)
- DGAT1 (diacylglycerol O-acyltransferase 1)
- DGAT2 (diacylglycerol O-acyltransferase 2)
- LIPA (lipase A, lysosomal acid type)
- LIPC (lipase C, hepatic type)
- LIPE (lipase E, hormone sensitive type)
- LIPF (lipase F, gastric type)
- LIPG (lipase G, endothelial type)
- LPL (lipoprotein lipase)
- MGLL (monoglyceride lipase)
- MOGAT1 (monoacylglycerol O-acyltransferase 1)
- MOGAT2 (monoacylglycerol O-acyltransferase 2)
- MOGAT3 (monoacylglycerol O-acyltransferase 3)
- MTTP (microsomal triglyceride transfer protein)
- P4HB (prolyl 4-hydroxylase subunit beta)
- PLB1 (phospholipase B1)
- PNLIP (pancreatic lipase)
- PNLIPRP1 (pancreatic lipase related protein 1)
- PNLIPRP2 (pancreatic lipase related protein 2 (gene/pseudogene))
- PNPLA3 (patatin like domain 3, 1-acylglycerol-3-phosphate O-acyltransferase)
- PNPLA4 (patatin like domain 4, phospholipase and triacylglycerol lipase)
- SLC27A1 (solute carrier family 27 member 1)

Link: http://www.hmdb.ca/metabolites/HMDB48111
